Organism: Homo sapiens
Source: miEAA, NPInter mature

microRNAs (7):
hsa-miR-338-3p, hsa-miR-670-3p, hsa-miR-29b-2-5p, hsa-miR-452-3p, hsa-miR-4326, hsa-miR-29b-1-5p, hsa-miR-219a-1-3p

microRNA set: ISL2
